tlr8
Homo sapiens, Harmonizome dataset GeneRIF Biological Term Annotations

toll-like receptor 8. The protein encoded by this gene is a member of the Toll-like receptor (TLR) family which plays a fundamental role in pathogen recognition and activation of innate immunity. TLRs are highly conserved from Drosophila to humans and share structural and functional similarities. They recognize pathogen-associated molecular patterns (PAMPs) that are expressed on infectious agents, and mediate the production of cytokines necessary for the development of effective immunity. The various TLRs exhibit different patterns of expression. This gene is predominantly expressed in lung and peripheral blood leukocytes, and lies in close proximity to another family member, TLR7, on chromosome X. [provided by RefSeq, Jul 2008] (NCBI Entrez Gene Database, 51311)

Set type: biological term
Association: gene-biological term associations from literature-supported statements describing functions of genes
Measurement: association by literature curation

Genes (28):
IL12A, IFNB1, TLR8, HAMP, IFNG, TLR5, CEBPD, EGFR, TLR10, VEGFA, TLR7, BCL2, CD14, TLR6, TLR4, BTK, TNF, IL10, TLR3, TLR1, STAT1, TLR9, RIGI, IRAK4, TLR2,
TOLLIP, UNC93B1, TIMP1
